Organism: Homo sapiens
Source: BloodGen3 blood transcription modules
Method: co-expression across 16 blood transcriptome conditions

Genes (31):
ADA2, CD200R1, CHEK2, CPNE1, CTBP1, DPAGT1, GFM2, HNRNPA1L2, IKZF3, LIN52, LOC643300, LOC646675, LOC650132, LOC85389, MANEA, MAT2B, MSMO1, OPN3, PIK3C2A, RASSF1, RBAK, RIOX2, SEH1L, SETD3, SGPP1,
SPTBN1, VPS13C, WAC, ZNF124, ZNF3, ZNF761

Module: M16.71
Module aggregate: A25
